Set: establishment of planar polarity (GO:0001736)
Species: Drosophila melanogaster
Database: FlyEnrichr library GO Biological Process GeneRIF Predicted zscore
Set type: genes predicted for the term from their co-expression with genes already linked to it

Genes (109):
- 18w (18 wheeler)
- ab (abrupt)
- Act5C (Actin 5C)
- AGO1 (Argonaute-1)
- Antp (Antennapedia)
- ara (araucan)
- B-H1 (BarH1)
- B-H2 (BarH2)
- bowl (brother of odd with entrails limited)
- br (broad)
- Btk (Bruton tyrosine kinase)
- Cad96Ca (Cadherin 96Ca)
- Cad99C (Cadherin 99C)
- CBP (sarcoplasmic calcium-binding protein)
- Cep135 (Centrosomal protein 135kDa)
- ci (cubitus interruptus)
- Cirl (Calcium-independent receptor for alpha-latrotoxin)
- crb (crumbs)
- CtBP (C-terminal Binding Protein)
- dally (division abnormally delayed)
- DCP2 (Decapping protein 2)
- Delta (delta)
- Dlish (Dachs ligand with SH3s)
- Dll (Distal-less)
- dlp (dally-like)
- drl (derailed)
- ds (dachsous)
- ec (echinus)
- EcR (Ecdysone receptor)
- ed (echinoid)
- Egfr (Epidermal growth factor receptor)
- emc (extra macrochaetae)
- en (engrailed)
- Eph (Eph receptor tyrosine kinase)
- esn (espinas)
- exd (extradenticle)
- eyg (eyegone)
- Fas3 (Fasciclin 3)
- fj (four-jointed)
- fng (fringe)
- fra (frazzled)
- ft (fat)
- fw (furrowed)
- fz (frizzled)
- fz2 (frizzled 2)
- Gli (Gliotactin)
- grh (grainy head)
- grn (grain)
- gukh (GUK-holder)
- hbs (hibris)
- heph (hephaestus)
- hh (hedgehog)
- hid (head involution defective)
- hth (homothorax)
- ihog (interference hedgehog)
- Inx2 (Innexin 2)
- Inx3 (Innexin 3)
- jing (jing)
- kkv (krotzkopf verkehrt)
- knk (knickkopf)
- mav (maverick)
- mid (midline)
- mirr (mirror)
- mth (methuselah)
- N (Notch)
- nkd (naked cuticle)
- noc (no ocelli)
- Nrg (Neuroglian)
- Nrx-IV (Neurexin IV)
- numb (numb)
- ogre (optic ganglion reduced)
- pk (prickle)
- PlexB (Plexin B)
- pon (partner of numb)
- Psi (P-element somatic inhibitor)
- psq (pipsqueak)
- ptc (patched)
- Ptp10D (Protein tyrosine phosphatase 10D)
- pzg (putzig)
- rn (rotund)
- robo2 (roundabout 2)
- rols (rolling pebbles)
- rst (roughest)
- rump (rumpelstiltskin)
- S (Star)
- salm (spalt major)
- salr (spalt-related)
- sano (serrano)
- sas (stranded at second)
- sd (scalloped)
- sdk (sidekick)
- Sema2b (Semaphorin 2b)
- Ser (Serrate)
- shg (shotgun)
- sinu (sinuous)
- sn (singed)
- so (sine oculis)
- stan (starry night)
- tara (taranis)
- TBPH (TAR DNA-binding protein-43 homolog)
- tkv (thickveins)
- tnc (tenectin)
- Toll-7 (Toll-7)
- Tollo (tollo)
- trn (tartan)
- uif (uninflatable)
- vari (varicose)
- wg (wingless)
- Wnt5 (Wnt oncogene analog 5)
